Organism: Drosophila melanogaster
Source: FlyEnrichr library GO Biological Process GeneRIF Predicted zscore
Set type: genes predicted for the term from their co-expression with genes already linked to it

Genes (94):
18w, ab, AGO1, aPKC, bowl, br, CadN, Cap-H2, chn, ci, Cip4, Cirl, comm, CtBP, dac, dally, DCP2, DIP2, disp, dlg1, dlp, drl, ds, ec, EcR,
ed, Egfr, Eip75B, elav, emc, Eph, Ephrin, esn, ewg, Fas3, fj, fng, ft, fz, fz2, Gli, gogo, gukh, hbs, heph, ihog, Inx2, Inx3, jing, klar,
kug, Lar, Lrrk, mirr, mle, N, noc, Nrg, Nrx-IV, ogre, Pcf11, pk, PlexA, PlexB, pod1, Psi, Ptp10D, rols, sano, sd, Sema1a, Sema2b, Ser, sinu, so,
stan, Sxl, tara, TBPH, Ten-a, ths, tkv, Tnks, Toll-7, Tollo, toy, trn, uif, unc-5, vari, wg, wnd, Wnt5, Zyx

Set: glycoprotein biosynthetic process (GO:0009101)
